# ameboidal-type cell migration

Organism: Mus musculus
Source: Gene Ontology annotations
Aspect: biological process
Evidence codes: IMP mutant phenotype; ISO sequence orthology

Cell migration that is accomplished by extension and retraction of a pseudopodium.

Genes annotated directly (7):
- Cap1 (cyclase associated actin cytoskeleton regulatory protein 1): acts upstream of or within, IMP PMID:15004221
- Cxcl12 (C-X-C motif chemokine ligand 12): acts upstream of or within, IMP (occurs in arterial system; results in movement of blood vessel endothelial cell) PMID:15626744; IMP (occurs in midgut; results in movement of blood vessel endothelial cell) PMID:15626744
- Wasf2 (WASP family, member 2): acts upstream of or within, IMP PMID:12879075
- Cxcr4 (C-X-C motif chemokine receptor 4): acts upstream of or within, IMP (occurs in arterial system; results in movement of blood vessel endothelial cell) PMID:15626744; IMP (occurs in midgut; results in movement of blood vessel endothelial cell) PMID:15626744
- Cenpv (centromere protein V): acts upstream of or within, ISO
- Pafah1b1 (platelet-activating factor acetylhydrolase, isoform 1b, subunit 1): acts upstream of or within, IMP (results in movement of osteoclast) PMID:22073305
- Wnt5a (WNT family member 5A): acts upstream of or within, IMP (occurs in midgut; results in movement of epithelial cell) PMID:19100728

Further genes annotated to more specific terms (124):
- Actn4 (actinin alpha 4)
- Acvr1 (activin A receptor, type 1)
- Acvr2b (activin receptor IIB)
- Amot (angiomotin)
- Amotl1 (angiomotin-like 1)
- Amotl2 (angiomotin-like 2)
- Ankrd11 (ankyrin repeat domain 11)
- Anln (anillin, actin binding protein)
- Apela (apelin receptor early endogenous ligand)
- Arid5b (AT-rich interaction domain 5B)
- Arsb (arylsulfatase B)
- Ccn3 (cellular communication network factor 3)
- Cdc42 (cell division cycle 42)
- Cdh2 (cadherin 2)
- Cer1 (cerberus 1, DAN family BMP antagonist)
- Cfl1 (cofilin 1, non-muscle)
- Coro1c (coronin, actin binding protein 1C)
- Crb2 (crumbs family member 2)
- Daam2 (dishevelled associated activator of morphogenesis 2)
- Edn1 (endothelin 1)
- Edn3 (endothelin 3)
- Ednra (endothelin receptor type A)
- Ednrb (endothelin receptor type B)
- Efnb1 (ephrin B1)
- Epb41l5 (erythrocyte membrane protein band 4.1 like 5)
- Erbb4 (erb-b2 receptor tyrosine kinase 4)
- Esyt1 (extended synaptotagmin-like protein 1)
- Esyt2 (extended synaptotagmin-like protein 2)
- Esyt3 (extended synaptotagmin-like protein 3)
- Fam114a1 (family with sequence similarity 114, member A1)
- Fat2 (FAT atypical cadherin 2)
- Fermt1 (fermitin family member 1)
- Fgf15 (fibroblast growth factor 15)
- Fgf8 (fibroblast growth factor 8)
- Fn1 (fibronectin 1)
- Folr1 (folate receptor alpha)
- Gab3 (growth factor receptor bound protein 2-associated protein 3)
- Gbx2 (gastrulation brain homeobox 2)
- Gdnf (glial cell line derived neurotrophic factor)
- Gfap (glial fibrillary acidic protein)
- Gpc3 (glypican 3)
- Hand2 (heart and neural crest derivatives expressed 2)
- Hif1a (hypoxia inducible factor 1, alpha subunit)
- Htr2b (5-hydroxytryptamine (serotonin) receptor 2B)
- Ilk (integrin linked kinase)
- Iqgap1 (IQ motif containing GTPase activating protein 1)
- Isl1 (ISL1 transcription factor, LIM/homeodomain)
- Itga4 (integrin alpha 4)
- Itgb4 (integrin beta 4)
- Itgb7 (integrin beta 7)
- Kank1 (KN motif and ankyrin repeat domains 1)
- Kank2 (KN motif and ankyrin repeat domains 2)
- Kit (Kit proto-oncogene receptor tyrosine kinase)
- Kitl (kit ligand)
- Krt16 (keratin 16)
- Krt2 (keratin 2)
- Lama5 (laminin, alpha 5)
- Lamtor2 (late endosomal/lysosomal adaptor, MAPK and MTOR activator 2)
- Lefty1 (left right determination factor 1)
- Lrg1 (leucine-rich alpha-2-glycoprotein 1)
- Lrp5 (low density lipoprotein receptor-related protein 5)
- Lrp6 (low density lipoprotein receptor-related protein 6)
- Ltb4r2 (leukotriene B4 receptor 2)
- Megf8 (multiple EGF-like-domains 8)
- Mesp1 (mesoderm posterior 1)
- Mesp2 (mesoderm posterior 2)
- Mixl1 (Mix paired-like homeobox)
- Mmp2 (matrix metallopeptidase 2)
- Mstn (myostatin)
- Nanos1 (nanos C2HC-type zinc finger 1)
- Nckap1 (NCK-associated protein 1)
- Nodal (nodal growth differentiation factor)
- Nrp1 (neuropilin 1)
- Nrp2 (neuropilin 2)
- Nrtn (neurturin)
- Ovol2 (ovo like zinc finger 2)
- Pax3 (paired box 3)
- Pax6 (paired box 6)
- Pdlim1 (PDZ and LIM domain 1 (elfin))
- Phactr4 (phosphatase and actin regulator 4)
- Phox2b (paired-like homeobox 2b)
- Pip5k1a (phosphatidylinositol-4-phosphate 5-kinase, type 1 alpha)
- Pitx2 (paired-like homeodomain transcription factor 2)
- Pkn1 (protein kinase N1)
- Pkn2 (protein kinase N2)
- Pkn3 (protein kinase N3)
- Plec (plectin)
- Pml (promyelocytic leukemia)
- Pmp22 (peripheral myelin protein 22)
- Ppard (peroxisome proliferator activator receptor delta)
- Ptpn11 (protein tyrosine phosphatase, non-receptor type 11)
- Radil (Ras association and DIL domains)
- Ret (ret proto-oncogene)
- Ric8a (RIC8 guanine nucleotide exchange factor A)
- Rock1 (Rho-associated coiled-coil containing protein kinase 1)
- Schip1 (schwannomin interacting protein 1)
- Sema3a (sema domain, immunoglobulin domain (Ig), short basic domain, secreted, (semaphorin) 3A)
- Sema3c (sema domain, immunoglobulin domain (Ig), short basic domain, secreted, (semaphorin) 3C)
- Sema3d (sema domain, immunoglobulin domain (Ig), short basic domain, secreted, (semaphorin) 3D)
- Sema3f (sema domain, immunoglobulin domain (Ig), short basic domain, secreted, (semaphorin) 3F)
- Sgpl1 (sphingosine phosphate lyase 1)
- Shh (sonic hedgehog signaling molecule)
- Smad2 (SMAD family member 2)
- Smad3 (SMAD family member 3)
- Smad4 (SMAD family member 4)
- Smo (smoothened, frizzled class receptor)
- Sox10 (SRY (sex determining region Y)-box 10)
- Sox17 (SRY (sex determining region Y)-box 17)
- Sox8 (SRY (sex determining region Y)-box 8)
- Spag6l (sperm associated antigen 6-like)
- Srgap2 (SLIT-ROBO Rho GTPase activating protein 2)
- Syne2 (spectrin repeat containing, nuclear envelope 2)
- T (brachyury, T-box transcription factor T)
- Tbx1 (T-box 1)
- Tesk1 (testis specific protein kinase 1)
- Tgfbr1 (transforming growth factor, beta receptor I)
- Tmem201 (transmembrane protein 201)
- Tmigd1 (transmembrane and immunoglobulin domain containing 1)
- Tns1 (tensin 1)
- Tpbg (trophoblast glycoprotein)
- Twist1 (twist basic helix-loop-helix transcription factor 1)
- Wdpcp (WD repeat containing planar cell polarity effector)
- Zeb2 (zinc finger E-box binding homeobox 2)
- Zfand5 (zinc finger, AN1-type domain 5)

Identifier: GO:0001667
Synonyms: ameboid cell migration; amoeboid cell migration; amoeboidal cell migration
Parent terms: is a cell migration
Child terms with annotated genes: lamellipodium assembly involved in ameboidal cell migration (1); establishment of cell polarity involved in ameboidal cell migration (3); cell-matrix adhesion involved in ameboidal cell migration (2); mesodermal cell migration (7); epithelial cell migration (25); fibroblast migration (21); cell migration involved in gastrulation (17); trophoblast cell migration (8); mesenchymal cell migration (47)
